glycogen biosynthetic process
Xenopus tropicalis, Gene Ontology annotations

The chemical reactions and pathways resulting in the formation of glycogen, a polydisperse, highly branched glucan composed of chains of D-glucose residues.

Identifier: GO:0005978
Synonyms: glycogen anabolism; glycogen biosynthesis; glycogen formation; glycogen synthesis
Parent terms: is a glycogen metabolic process; is a glucan biosynthetic process
Aspect: biological process
Evidence codes: IBA biological aspect of ancestor; IEA electronic annotation

Genes annotated directly (4):
- gyg1 (glycogenin 1): acts upstream of or within, IEA | involved in, IBA
- gbe1 (glucan (1,4-alpha-), branching enzyme 1): acts upstream of or within, IEA | involved in, IBA
- gys1 (glycogen synthase 1): acts upstream of or within, IEA | involved in, IBA
- vax2 (ventral anterior homeobox 2): involved in, IBA

Genes annotated directly: acts upstream of or within, IEA (6):
- agl (amylo-alpha-1,6-glucosidase and 4-alpha-glucanotransferase)
- epm2a (epilepsy, progressive myoclonus type 2A, Lafora disease (laforin))
- gyg2 (glycogenin 2)
- gys2 (glycogen synthase 2)
- ppp1r3c (protein phosphatase 1, regulatory (inhibitor) subunit 3C gene 1)
- ugp2 (UDP-glucose pyrophosphorylase 2)
